Disease: myofibrillar myopathy 3
Species: Mus musculus
Database: Alliance of Genome Resources disease annotations
Description: A myofibrillar myopathy that has material basis in heterozygous mutation in the MYOT gene on chromosome 5q31.
Identifier: DOID:0080094
Synonyms: autosomal dominant limb-girdle muscular dystrophy type 1A; autosomal dominant spheroid body myopathy; LGMD1; LGMD 1A; LGMD1A; limb-girdle muscular dystrophy due to myotilin deficiency
Parent terms: is a myofibrillar myopathy; is a autosomal dominant limb-girdle muscular dystrophy
Evidence codes: IEA electronic annotation; TAS traceable author statement

Associated genes (1):
- Myot (myotilin): implicated via orthology, IEA based on MYOT (Hsa)

Shown not to apply (1):
- Myot : not implicated, TAS (Myot<tm1.1Moza>) PMID:17074808
